GO term: RNA helicase activity
Species: Candida albicans SC5314
Database: Gene Ontology annotations
Description: Unwinding of an RNA helix, driven by ATP hydrolysis.
Identifier: GO:0003724
Synonyms: ATP-dependent RNA helicase activity
Parent terms: is a helicase activity; is a ATP-dependent activity, acting on RNA; is a catalytic activity, acting on RNA
Child terms with annotated genes: 3'-5' RNA helicase activity (1)
Aspect: molecular function
Evidence codes: IBA biological aspect of ancestor; IEA electronic annotation

Genes annotated directly (2):
- CAALFM_C703400CA (ATP-dependent RNA helicase): enables, IEA; IBA
- SKI2 (SKI complex RNA helicase subunit): enables, IEA; IBA

Genes annotated directly: enables, IEA (4):
- CAALFM_C305160CA (putative ATP-dependent RNA helicase)
- CDC47 (DNA replication licensing factor MCM7)
- CDC54 (MCM DNA helicase complex subunit)
- MCM6 (MCM DNA helicase complex subunit)

Genes annotated directly: enables, IBA (11):
- BRR2
- CAALFM_C204110WA (uncharacterized protein)
- CAALFM_CR06680CA (RNA helicase)
- DBP2 (DEAD-box ATP-dependent RNA helicase)
- DBP3 (RNA-dependent ATPase)
- DBP5 (ATP-dependent RNA helicase)
- DED1 (DEAD-box ATP-dependent RNA helicase)
- FAL1 (ATP-dependent RNA helicase)
- NAM7 (ATP-dependent RNA helicase)
- PRP22 (DEAH-box ATP-dependent RNA helicase)
- SUB2 (ATP-dependent RNA helicase)

Further genes annotated to more specific terms (1):
- CAALFM_CR02590CA (DEAH-box RNA helicase)
